Gene list: absent hand
Species: Homo sapiens
Database: Harmonizome dataset HPO Gene-Disease Associations
Description: The total absence of the hand, with no bony elements distal to the radius or ulna. (Human Phenotype Ontology, HP_0004050)
Link: http://compbio.charite.de/hpoweb/showterm?id=HP:0004050
Set type: phenotype
Association: gene-phenotype associations by mapping disease genes to disease phenotypes
Measurement: association by data aggregation

Genes (14):
- DOCK6 (dedicator of cytokinesis 6)
- SEM1 (SEM1 26S proteasome subunit)
- ARHGAP31 (Rho GTPase activating protein 31)
- DLX5 (distal-less homeobox 5)
- EOGT (EGF domain specific O-linked N-acetylglucosamine transferase)
- TBX3 (T-box transcription factor 3)
- LMBR1 (limb development membrane protein 1)
- FBXW4 (F-box and WD repeat domain containing 4)
- RBPJ (recombination signal binding protein for immunoglobulin kappa J region)
- WNT10B (Wnt family member 10B)
- BTRC (beta-transducin repeat containing E3 ubiquitin protein ligase)
- NOTCH1 (notch receptor 1)
- IKBKG (inhibitor of nuclear factor kappa B kinase regulatory subunit gamma)
- TP63 (tumor protein p63)
